Organism: Homo sapiens
Source: Gene Ontology annotations
Aspect: molecular function
Evidence codes: IDA direct assay; IEA electronic annotation

Genes annotated directly (1):
- CYP27B1 (cytochrome P450 family 27 subfamily B member 1): enables, IDA PMID:10518789; IEA

GO term: secalciferol 1-monooxygenase activity
Catalysis of the reaction:2 H+ + O2 + 2 reduced [adrenodoxin] + secalciferol = calcitetrol + H2O + 2 oxidized [adrenodoxin].
Identifier: GO:0062185
Parent terms: is a monooxygenase activity
